GO term: immune response-inhibiting cell surface receptor signaling pathway
Species: Mus musculus
Database: Gene Ontology annotations
Description: The series of molecular signals initiated by an extracellular ligand binding to a receptor on the surface of the target cell capable of inhibiting an immune response.
Identifier: GO:0002767
Synonyms: immune response-inhibiting cell surface receptor signalling pathway
Parent terms: is a immune response-inhibiting signal transduction; is a immune response-regulating cell surface receptor signaling pathway
Child terms with annotated genes: natural killer cell inhibitory signaling pathway (2); Fc receptor mediated inhibitory signaling pathway (1)
Aspect: biological process
Evidence codes: IBA biological aspect of ancestor

Genes annotated directly: involved in, IBA (12):
- Lilra5 (leukocyte immunoglobulin-like receptor, subfamily A (with TM domain), member 5)
- Lilrb4b (leukocyte immunoglobulin-like receptor, subfamily B, member 4B)
- Pirb (paired Ig-like receptor B)
- Pira2 (paired-Ig-like receptor A2)
- Lilrb4a (leukocyte immunoglobulin-like receptor, subfamily B, member 4A)
- Pira12 (paired-Ig-like receptor A12)
- Ncr1 (natural cytotoxicity triggering receptor 1)
- Pira13 (paired-Ig-like receptor A13)
- Kir3dl1 (killer cell immunoglobulin-like receptor, three domains, long cytoplasmic tail, 1)
- Lilra6 (leukocyte immunoglobulin-like receptor, subfamily A (with TM domain), member 6)
- Gp6 (glycoprotein 6 platelet)
- Lair1 (leukocyte-associated Ig-like receptor 1)

Further genes annotated to more specific terms (3):
- Clec12b (C-type lectin domain family 12, member B)
- Lyn (Lyn proto-oncogene, Src family tyrosine kinase)
- Sh2d1b1 (SH2 domain containing 1B1)
